adenoid cystic carcinoma
Mus musculus, Alliance of Genome Resources disease annotations

An adenocarcinoma that is characterized by bands or cylinders of hyalinized or mucinous stroma separating or surrounded by nests or cords of small epithelial cells.

Identifier: DOID:0080202
Synonyms: adenocystic carcinoma; adenocystic carcinomas; adenoid cystic carcinomas; cylindroma; cylindromas
Parent terms: is a carcinoma; is a tonsil cancer
Child terms with annotated genes: salivary gland adenoid cystic carcinoma (3)
Evidence codes: IEA electronic annotation

Associated genes (8):
- Atr (ataxia telangiectasia and Rad3 related): implicated via orthology, IEA based on ATR (Hsa)
- Kdm6a (lysine (K)-specific demethylase 6A): implicated via orthology, IEA based on KDM6A (Hsa)
- Kmt2c (lysine (K)-specific methyltransferase 2C): implicated via orthology, IEA based on KMT2C (Hsa)
- Ntrk3 (neurotrophic tyrosine kinase, receptor, type 3): implicated via orthology, IEA based on NTRK3 (Hsa)
- Slc3a2 (solute carrier family 3 (activators of dibasic and neutral amino acid transport), member 2): marker via orthology, IEA based on SLC3A2 (Hsa)
- Slc7a5 (solute carrier family 7 (cationic amino acid transporter, y+ system), member 5): marker via orthology, IEA based on SLC7A5 (Hsa)
- Trp53 (transformation related protein 53): marker via orthology, IEA based on TP53 (Hsa)
- Xrn2 (5'-3' exoribonuclease 2): implicated via orthology, IEA based on XRN2 (Hsa)

Further genes annotated to more specific terms (3):
Uchl1 Mir155 Mtus1
